Organism: Homo sapiens
Source: TFLink, small- and large-scale evidence (part 1 of 2)

Targets (4588):
AAAS AAGAB AAMDC AAR2 AATF ABCA10 ABCA5 ABCB8 ABCB9 ABCC12 ABCC3 ABCD4 ABHD12 ABHD13 ABHD14A ABHD14A-ACY1 ABHD14B ABHD16A ABHD2 ABHD5 ABHD6 ABI2 ABI3BP ABL1 ABL2
ABLIM3 ABR ABT1 ABTB2 ACAA1 ACAD10 ACADM ACBD4 ACBD6 ACCS ACER3 ACOT13 ACOT7 ACOT8 ACOX2 ACOX3 ACP1 ACP2 ACP7 ACSF2 ACSF3 ACSL3 ACSL6 ACSS2 ACTB
ACTG1 ACTN1 ACTN4 ACTR1A ACTR3 ACTR6 ACVR2A ACYP2 ADAM11 ADAM15 ADAM22 ADAM9 ADAMTS1 ADAMTS3 ADAMTS5 ADAMTS6 ADAMTSL5 ADAP2 ADAR ADAT1 ADAT2 ADCK1 ADCK5 ADCY6 ADGRB3
ADGRF1 ADGRF2P ADGRF4 ADGRG1 ADGRG6 ADGRL2 ADIPOR1 ADM ADNP ADO ADORA1 ADPRHL1 ADPRM ADPRS ADRA1D ADRM1 ADSL ADTRP AEBP2 AFAP1 AFF1 AFTPH AGAP1 AGBL5 AGGF1
AGK AGL AIFM1 AIG1 AJUBA AK5 AKAP1 AKAP6 AKAP8L AKAP9 AKIRIN1 AKNAD1 AKR1B1 AKR1E2 AKT2 AKT3 ALAD ALAS1 ALCAM ALDH1B1 ALDH3A2 ALDH3B1 ALDOA ALDOC ALG10B
ALG3 ALG8 ALG9 ALKBH2 ALKBH3 ALKBH6 ALOXE3 AMACR AMD1 AMN1 AMOTL1 AMPD3 ANAPC15 ANAPC5 ANG ANGEL1 ANGPTL6 ANK3 ANKFY1 ANKH ANKHD1 ANKHD1-EIF4EBP3 ANKLE2 ANKRD1 ANKRD11
ANKRD13C ANKRD16 ANKRD17 ANKRD18A ANKRD31 ANKRD36B ANKRD40 ANKRD46 ANKRD54 ANKS1A ANKS6 ANKUB1 ANO10 ANTXR2 ANXA11 ANXA2 ANXA2R AOPEP AOX1 AP1AR AP2B1 AP2M1 AP3M2 AP3S2 AP4B1
AP4E1 AP4S1 AP5M1 APAF1 APBB2 APH1A API5 APMAP APOA5 APOL2 APOLD1 APOO APP APTX AQP5 AQP7 AQR ARAP1 ARB2A AREL1 ARF1 ARFGAP2 ARFGAP3 ARFGEF1 ARFIP2
ARFRP1 ARG2 ARHGAP11B ARHGAP17 ARHGAP18 ARHGAP21 ARHGAP24 ARHGAP26 ARHGAP27 ARHGAP28 ARHGAP32 ARHGEF1 ARHGEF10L ARHGEF12 ARHGEF2 ARHGEF28 ARHGEF38 ARHGEF40 ARHGEF6 ARID1A ARID1B ARID2 ARID5B ARIH1 ARL13B
ARL14 ARL14EP ARL14EPL ARL2 ARL2-SNX15 ARL5B ARL6IP1 ARL6IP4 ARL6IP6 ARL8B ARMC7 ARMH4 ARNT ARPC5L ARRDC2 ARRDC3 ARSG ARV1 ASAP1 ASAP2 ASB1 ASB2 ASB5 ASB6 ASDURF
ASF1B ASIC1 ASNSD1 ASPM ASPSCR1 ATAD2B ATAD3A ATAD3B ATAD5 ATE1 ATF3 ATF4 ATF5 ATF6 ATF7-NPFF ATG16L1 ATG2A ATG3 ATG7 ATIC ATL1 ATMIN ATN1 ATOSA ATP10D
ATP1A1 ATP1B1 ATP2B4 ATP2C1 ATP5F1E ATP5MC2 ATP5ME ATP5MF ATP5MF-PTCD1 ATP5MJ ATP5PB ATP5PF ATP5PO ATP6AP2 ATP6V0B ATP6V0D2 ATP6V1A ATP6V1G2 ATP6V1G2-DDX39B ATP8B2 ATP8B4 ATP9B ATPAF2 ATPSCKMT ATR
ATRIP ATRN ATXN2 ATXN3 ATXN7L1 ATXN7L2 ATXN7L3 AUNIP AVL9 AXL AZIN1 B2M B3GALNT1 B3GALNT2 B3GALT4 B3GNT5 B4GALT4 B4GALT7 BAALC BACE1 BACH1 BACH2 BAG3 BAHD1 BANF1
BAP1 BAP18 BAZ1A BAZ2A BAZ2B BBC3 BBIP1 BBS1 BBS5 BBX BCAP29 BCAS2 BCAS4 BCAT2 BCCIP BCHE BCKDHB BCKDK BCL2 BCL2A1 BCL2L12 BCL2L13 BCL3 BCL7A BCL9L
BCO1 BDH1 BDH2 BECN1 BEGAIN BEND3 BEND6 BET1 BFAR BFSP1 BGLAP BHLHE40 BICD1 BIN1 BIRC2 BIRC3 BIRC5 BKGD BLM BLOC1S5 BLOC1S5-TXNDC5 BLTP1 BMP1 BMPR1B BMS1
BNIP1 BOD1L1 BOLA1 BOLA3 BORA BORCS8 BPHL BPTF BRAP BRCA1 BRD10 BRD2 BRF2 BRI3BP BRINP2 BRINP3 BRIP1 BRIX1 BRMS1 BRSK1 BRWD3 BTAF1 BTBD8 BTC BTG1
BTK BTRC BUB1B BUD13 BUD23 BZW1 BZW2 C10orf143 C10orf90 C11orf52 C11orf65 C12orf43 C12orf57 C15orf40 C17orf67 C17orf75 C18orf21 C18orf54 C19orf33 C19orf44 C1D C1orf116 C1orf174 C1orf216 C1orf226
C1orf50 C1orf52 C1QTNF1 C1QTNF6 C20orf141 C20orf203 C22orf46P C2CD3 C2CD5 C2orf15 C2orf42 C2orf68 C2orf69 C2orf81 C3 C3AR1 C3orf38 C4BPB C4orf36 C4orf46 C4orf51 C5 C5AR1 C5orf15 C5orf22
C6orf141 C6orf62 C8orf33 C9 CAAP1 CAB39 CABLES1 CABP1 CACHD1 CACNA1A CACNA2D4 CACTIN CALCOCO1 CALCOCO2 CALD1 CALM1 CALM2 CALM3 CALR3 CAMK2B CAMK2G CAMLG CAMSAP2 CAP1 CAPN8
CAPRIN2 CAPS CAPS2 CAPZA1 CAPZA2 CARD10 CARINH CARM1 CARMIL1 CARS1 CARS2 CASK CASKIN2 CASP10 CASP4 CASTOR3P CASZ1 CATSPERD CAV1 CBFA2T2 CBFB CBL CBLB CBX1 CBX3
CCAR2 CCDC102B CCDC107 CCDC12 CCDC122 CCDC126 CCDC142 CCDC146 CCDC149 CCDC15 CCDC157 CCDC159 CCDC163 CCDC174 CCDC175 CCDC177 CCDC190 CCDC192 CCDC196 CCDC25 CCDC30 CCDC39 CCDC43 CCDC47 CCDC51
CCDC59 CCDC69 CCDC7 CCDC70 CCDC77 CCDC80 CCDC83 CCDC85C CCDC86 CCDC88A CCDC9B CCL26 CCN2 CCNC CCND1 CCNE2 CCNG1 CCNH CCNI CCNJL CCNK CCNL1 CCNQ CCP110 CCR1
CCRL2 CCSER1 CCT3 CCT4 CCT5 CCT6A CCT8 CD151 CD22 CD274 CD2BP2 CD40 CD44 CD55 CD59 CD63 CD68 CD80 CD82 CD83 CDAN1 CDC123 CDC16 CDC26 CDC37L1
CDC42BPA CDC42BPB CDC42EP2 CDC42SE1 CDCA2 CDCA3 CDCA5 CDCP1 CDH2 CDH24 CDIN1 CDIP1 CDK11A CDK11B CDK12 CDK18 CDK19 CDK5 CDK5RAP1 CDK5RAP2 CDK7 CDK9 CDKL1 CDKL3 CDKN1B
CDKN2A CDKN2AIP CDKN2C CDR2L CDS2 CDYL CEBPD CEBPZ CELF1 CELSR2 CELSR3 CENATAC CENPA CENPF CENPH CENPS CENPS-CORT CENPT CENPU CEP104 CEP112 CEP131 CEP135 CEP15 CEP164
CEP170 CEP192 CEP250 CEP290 CEP350 CEP83 CEP89 CFAP144 CFAP20 CFAP263 CFAP36 CFAP410 CFAP44 CFAP52 CFAP54 CFAP57 CFAP68 CFAP69 CFAP70 CFDP1 CGGBP1 CGN CGRRF1 CHAC1 CHAMP1
CHCHD2 CHCHD3 CHCHD4 CHCHD5 CHCT1 CHD1 CHD1L CHD2 CHD6 CHD8 CHD9 CHDH CHEK1 CHEK2 CHFR CHI3L2 CHIT1 CHKA CHLSN CHMP2A CHMP4B CHP1 CHPF2 CHPT1 CHRNA1
CHST11 CHUK CIAO1 CIAO3 CIAPIN1 CIC CIITA CIMIP5 CIP2A CIPC CISD1 CIT CITED1 CIZ1 CKAP5 CLASP1 CLCF1 CLCN3 CLCN6 CLDN11 CLDN14 CLDN2 CLDN3 CLDN6 CLDN7
CLEC12B CLEC16A CLEC2B CLEC2D CLIC1 CLIP1 CLIP4 CLK1 CLK2 CLK3 CLK4 CLMN CLMP CLN5 CLN8 CLNS1A CLPB CLPP CLSTN3 CLTC CLU CLUH CLUL1 CMC1 CMKLR2
CMPK2 CMSS1 CMTM3 CMTR1 CNBD2 CNBP CNEP1R1 CNIH1 CNIH2 CNIH3 CNN3 CNOT4 CNOT6 CNTN2 CNTROB COA1 COA4 COASY COBLL1 COG1 COG3 COG7 COG8 COIL COL12A1
COL14A1 COL16A1 COL4A6 COL7A1 COL9A2 COMMD1 COMMD2 COMMD4 COMMD6 COMMD9 COMTD1 COPB1 COPS2 COPS4 COPS5 COPS7A COPS7B COPS8 COPZ1 COQ3 COQ4 COQ5 COQ8A COQ8B COQ9
CORO1C CORO2A CORO6 COTL1 COX15 COX16 COX17 COX18 COX20 COX4I1 COX7A2 COX7A2L COX7B COX7C CP CPA4 CPD CPEB4 CPM CPNE4 CPNE8 CPOX CPPED1 CPS1 CPSF1
CPSF4 CPSF7 CPT1C CPT2 CPVL CRBN CREB5 CREBBP CREBL2 CREBRF CREBZF CREG2 CREM CRISPLD1 CRK CRLF3 CRLS1 CRTAM CRTAP CRYGS CRYL1 CRYZ CRYZL1 CS CSDE1
CSF2 CSGALNACT1 CSNK1D CSNK1E CSNK2B CSPP1 CSRNP3 CST9 CSTF2T CSTF3 CSTPP1 CTCF CTDSPL CTH CTNNA3 CTNNB1 CTNNBIP1 CTNND1 CTPS1 CTPS2 CTSA CTSZ CTTN CTTNBP2NL CTU1
CTU2 CUEDC1 CUEDC2 CUL3 CUL4A CUL7 CUTA CUTC CWC15 CWC22 CWC25 CWC27 CWF19L2 CYB561A3 CYB561D1 CYB5D2 CYB5R4 CYC1 CYFIP1 CYP2R1 CYRIB CYTH1 CYTIP DAAM1 DAB1
DAB2 DAGLB DALRD3 DAP3 DAPP1 DAW1 DAXX DBF4 DBN1 DBNDD2 DBNL DBR1 DCAF11 DCAF13 DCAF16 DCAF4 DCAF8 DCBLD2 DCLK1 DCLRE1B DCP1A DCP1B DCPH1 DCTD DCTN2
DCTN5 DCTN6 DCTPP1 DDAH1 DDB2 DDI2 DDOST DDR1 DDX10 DDX18 DDX23 DDX24 DDX25 DDX39B DDX42 DDX46 DDX47 DDX51 DDX52 DDX55 DEDD DEF6 DEFB121 DELE1 DENND2B
DENND3 DENND4A DENND4B DENND5A DEPDC1 DEPDC4 DEPP1 DERA DESI2 DFFB DGCR6L DGCR8 DGKA DGKD DGKE DGUOK DHFR DHPS DHRS1 DHRS13 DHX30 DHX33 DHX8 DIAPH1 DIAPH2
DICER1 DIDO1 DIO3 DIP2A DIS3L2 DISC1 DIXDC1 DKFZp434P228 DKK1 DKK2 DLC1 DLEU1 DLG1 DLG2 DLL1 DLST DMAC2 DMAC2L DMAP1 DMGDH DMPK DNA2 DNAAF1 DNAAF10 DNAAF11
DNAAF19 DNAAF3 DNAAF5 DNAH11 DNAH12 DNAH14 DNAH5 DNAI3 DNAI7 DNAJA1 DNAJB1 DNAJB11 DNAJB12 DNAJB13 DNAJB2 DNAJB4 DNAJB5 DNAJB6 DNAJC1 DNAJC11 DNAJC17 DNAJC18 DNAJC19 DNAJC2 DNAJC24
DNAJC27 DNAJC28 DNAJC30 DNAJC7 DNAJC8 DNAL4 DNASE1 DNASE2B DNLZ DNMT3A DNPEP DNPH1 DNTTIP2 DOCK10 DOCK6 DOCK8 DOCK9 DOLK DOT1L DPCD DPH1 DPP3 DPP8 DPP9 DPY19L4
DPYSL2 DPYSL3 DR1 DRAM1 DRC12 DRC3 DRC4 DRC8 DRC9 DRD2 DRG2 DROSHA DSCC1 DSE DST DSTN DTD1 DTNA DTX4 DUS1L DUSP13B DUSP14 DUSP16 DUSP19 DUSP6
DYNC1I2 DYNC1LI2 DYNC2H1 DYNLL1 DYNLL2 DYNLRB1 DYNLT2 DYNLT2B DYRK4 DYSF DZIP1L DZIP3 E2F3 E2F4 E2F6 EBNA1BP2 EBP ECD ECE2 ECHDC1 ECHDC2 ECI1 ECI2 ECT2 EDC3
EDEM2 EDN1 EEF1A1 EEF1AKMT4 EEF1AKMT4-ECE2 EEF1B2 EEF1E1 EEF1E1-BLOC1S5 EEIG2 EEPD1 EFCAB11 EFCAB14 EFHC1 EFHD1 EFNA5 EFTUD2 EGF EGFLAM EGFR EGLN1 EGLN3 EGR2 EHBP1 EHBP1L1 EHD1
EHD2 EHD4 EHMT2 EIF1AD EIF1B EIF2AK3 EIF2AK4 EIF2B3 EIF2B4 EIF2B5 EIF2D EIF3E EIF3F EIF3G EIF3H EIF4E EIF4E2 EIF5B EIF6 ELAC2 ELAVL1 ELAVL2 ELF2 ELF3 ELK1
ELK3 ELL ELL2 ELMOD3 ELOC ELOVL6 EMC3 EMC4 EMC7 EMC8 EMC9 EME1 EMG1 EMILIN2 EML6 ENC1 ENDOG ENKUR ENOX1 ENOX2 ENPP2 ENPP3 ENTPD6 ENTR1 ENTREP2
ENTREP3 EP300 EP400 EPB41 EPB41L4B EPB41L5 EPC1 EPG5 EPHA2 EPHA3 EPHA4 EPHA5 EPHB3 EPHX1 EPM2A EPN1 EPOR EPS15 EPS8 EPS8L1 ERAP1 ERAP2 ERBB2 ERCC1 ERCC3
ERGIC1 ERGIC2 ERH ERICH6 ERLIN2 ERMARD ERP27 ERV3-1 ERVK3-1 ESF1 ESR2 ESRRA ESRRG ESYT1 ETFA ETFDH ETFRF1 ETS1 ETV6 EVA1A EVA1C EVI2A EVI5L EVPL EXD1
EXD2 EXD3 EXOC1 EXOC2 EXOC4 EXOC5 EXOG EXOSC3 EXOSC4 EXOSC6 EXOSC8 EXPH5 EXT1 EXTL2 EXTL3 F2RL1 FAAP100 FAAP20 FAAP24 FABP4 FAF1 FAM107B FAM111B FAM114A2 FAM117A
FAM117B FAM120B FAM133A FAM133B FAM135A FAM13A FAM149B1 FAM161A FAM167B FAM171A2 FAM177B FAM178B FAM185A FAM187A FAM220A FAM222A FAM228B FAM3C FAM43A FAM76A FAM81A FAM89B FAM91A1 FANCC FANCD2
FANCM FANK1 FAR2 FARP2 FARS2 FARSA FASTKD5 FBF1 FBH1 FBN1 FBXL12 FBXL17 FBXL2 FBXL6 FBXL8 FBXO11 FBXO21 FBXO22 FBXO28 FBXO3 FBXO31 FBXO34 FBXO38 FBXO4 FBXO42
FBXO45 FBXO46 FBXO7 FBXW7 FBXW8 FBXW9 FCF1 FCHO1 FCHO2 FCHSD2 FCRL4 FCSK FDXACB1 FECH FEM1C FER FERMT1 FERMT3 FEZ2 FGD6 FGF1 FGF14 FGF18 FGF5 FGF7
FGF9 FGFBP3 FGGY FH FHAD1 FHIP1A FHIP1B FHL1 FHL2 FIBP FICD FITM2 FIZ1 FKBP1A FKBP2 FKBP3 FKBP8 FKBPL FLNA FLNB FLOT1 FLVCR1 FLVCR2 FMN1 FMNL3
FMO4 FNDC3A FNDC3B FNDC5 FOS FOSL1 FOXA1 FOXA2 FOXA3 FOXJ3 FOXK2 FOXL1 FOXN3 FOXO4 FOXP1 FOXRED1 FPR1 FPR2 FRA10AC1 FRG1 FRMD6 FRS2 FRS3 FRYL FSAF1
FSIP1 FTCD FTL FTSJ1 FUBP3 FUNDC1 FUT8 FUZ FXN FYN FZD1 FZD2 FZD8 G2E3 G6PC3 G6PD GAB1 GAB2 GAB3 GABPA GABPB2 GAD1 GADD45A GADD45B GADD45GIP1
GALE GALK2 GALM GALNT10 GALNT12 GALNT2 GALNT3 GAN GANAB GANC GARNL3 GARRE1 GARS1 GART GAS2L1 GAS2L3 GATAD2A GATAD2B GBA1 GBA2 GBE1 GBX1 GCDH GCLC GCLM
GDAP1 GDE1 GDF15 GDF5 GDF9 GDPD4 GDPD5 GEMIN2 GEMIN6 GEMIN7 GEN1 GET1 GFM1 GFM2 GFOD1 GFPT2 GGA1 GGA2 GGCX GHITM GHR GIN1 GINS1 GINS2 GINS3
GIPC1 GIPR GIT2 GLG1 GLI1 GLI2 GLIPR1L2 GLIS1 GLOD4 GLOD5 GLP2R GLRA2 GLUL GMDS GMFB GMPPA GMPPB GNA13 GNAI1 GNAI2 GNAI3 GNAL GNB5 GNE GNG12
GNG5 GNL1 GNPAT GNPNAT1 GNPTAB GNS GOLGA3 GOLGA4 GOLGA7 GOLGA8A GOLGA8B GOLM1 GOLPH3L GOLT1B GON4L GORAB GORASP1 GORASP2 GOSR1 GOT2 GPANK1 GPATCH2 GPATCH2L GPATCH3 GPATCH4
GPBP1L1 GPC6 GPD1L GPI GPKOW GPM6A GPNMB GPR107 GPR137 GPR146 GPR156 GPR162 GPR39 GPR87 GPRC5A GPRC5C GPSM1 GPX1 GPX4 GPX8 GRAMD1C GRAMD2B GRB2 GREB1L GREM2
GREP1 GRHL2 GRHPR GRID2 GRIPAP1 GRK6 GRN GRPEL2 GRPR GRSF1 GSAP GSE1 GSG1 GSK3A GSPT1 GSPT2 GSTA4 GSTCD GSTM2 GTF2A1 GTF2B GTF2E1 GTF3C3 GTPBP1 GTSE1
GTSF1L GUCY1A2 GUCY1B1 GUF1 GUK1 GULP1 GUSB GYG1 GYS1 GZF1 H1-2 H1-3 H1-4 H2AC11 H2AC12 H2AC14 H2AC4 H2AC6 H2AC7 H2BC11 H2BC12 H2BC14 H2BC18 H2BC4 H3C1
H4C1 HACD2 HADH HAGH HAP1 HAPLN1 HAPSTR1 HAUS2 HAUS5 HAUS8 HAVCR2 HBP1 HBS1L HCFC1 HCN3 HDAC11 HDAC5 HDAC7 HDAC8 HDAC9 HDDC3 HDGF HDX HEATR5A HEBP1
HECTD1 HECTD2 HECTD3 HELQ HELZ HEPHL1 HERC3 HERC5 HERPUD1 HES1 HEXIM1 HEXIM2 HGF HGH1 HHIP HIBADH HIBCH HIF1AN HIKESHI HILPDA HINT3 HIPK1 HIVEP1 HIVEP3 HJV
HLA-DMA HLTF HM13 HMG20A HMGA1 HMGB3 HMGCL HMGCS1 HMGN2 HMGN4 HMGXB4 HMOX2 HMSD HNRNPA2B1 HNRNPAB HNRNPD HNRNPF HNRNPH3 HNRNPL HNRNPLL HNRNPU HOMER1 HOMER2 HOOK2 HOPX
HOXA1 HOXA10 HOXA11 HOXA13 HOXA3 HOXA4 HOXA6 HOXA7 HOXA9 HOXB3 HOXB6 HOXB9 HOXC10 HOXC9 HP1BP3 HPD HPS1 HRH1 HROB HS3ST1 HS6ST1 HSBP1L1 HSD17B14 HSD17B2 HSD17B6
HSP90AB1 HSPA1A HSPA1B HSPA1L HSPB1 HSPBP1 HSPD1 HSPE1 HSPE1-MOB4 HTD2 HTR1A HTR5A HTT HUS1 HUWE1 HYAL4 HYCC1 HYI HYLS1 IARS2 IBTK ICMT ID1 ID2 ID3
IDH3B IER2 IER3 IER5 IER5L IFI16 IFI27L1 IFI27L2 IFI44 IFI44L IFI6 IFIT1 IFIT2 IFIT3 IFITM2 IFITM3 IFRD1 IFT22 IFT46 IFT74 IFTAP IGBP1 IGDCC4 IGF2BP2 IGF2BP3
IGFBP3 IGHMBP2 IGSF8 IKBKG IKZF4 IL11RA IL13RA2 IL15 IL17C IL17RB IL18 IL18R1 IL1A IL1B IL20 IL23A IL33R IL34 IL40 IL4I1 IL6 IL6R IL7 ILF2 IMPDH2
IMPG1 INCENP ING1 ING3 ING5 INHBA INHBE INKA1 INO80B INO80B-WBP1 INO80C INPP1 INPP4B INPP5B INPP5E INSIG2 INSR INTS1 INTS10 INTS11 INTS12 INTS2 INTS5 INTS6 INTS7
INTS8 IPMK IPO11 IPO13 IPO4 IPPK IQCH IQGAP2 IRAK4 IRF2BP2 IRF2BPL IRF3 IRF9 IRS2 ISG15 ISG20L2 ISLR2 ISM1 ISOC2 ISY1 ISYNA1 ITFG2 ITGA10 ITGA3 ITGA5
ITGA6 ITGB1BP1 ITGB3 ITGB5 ITGB8 ITM2C ITPR1 ITPR2 ITPRIP ITSN1 JAG1 JAGN1 JAKMIP1 JAZF1 JKAMP JMJD1C JMJD4 JMY JPH1 JTB JUNB JUND JUP KALRN KANK1
KANSL2 KANSL3 KAT6B KAT7 KATNB1 KATNBL1 KBTBD2 KBTBD4 KBTBD6 KBTBD7 KCMF1 KCNB1 KCNC1 KCNJ2 KCNK1 KCNMA1 KCP KCTD10 KCTD14 KCTD21 KCTD5 KCTD7 KCTD9 KDM1A KDM2A
KDM3A KDM3B KDM4B KDM4C KDM4D KDM5A KDM5B KDM5C KDM7A KDSR KEAP1 KHDC4 KHK KIAA0040 KIAA0232 KIAA0319 KIAA0319L KIAA0825 KIAA0930 KIAA1143 KIAA1217 KIAA1586 KIF13A KIF15 KIF18B
KIF1B KIF21A KIF22 KIF3B KIFBP KIFC2 KIFC3 KIRREL3 KLC2 KLF5 KLF6 KLF7 KLHDC10 KLHL20 KLHL28 KLHL4 KLHL7 KLK10 KLLN KLRC2 KLRD1 KLRK1 KMO KMT2A KMT2C
KMT2D KMT2E KMT5C KNL1 KNSTRN KPNA1 KPNA2 KPNA4 KPNA6 KPNA7 KRAS KRCC1 KRR1 KRT18 KRT19 KRT7 KRT75 KRT8 KRT80 KRTAP2-3 KRTAP2-4 KTN1 L2HGDH L3HYPDH L3MBTL4
LACTB2 LAD1 LAMA1 LAMA2 LAMA3 LAMB1 LAMB2 LAMB4 LAMP1 LAMTOR2 LAMTOR3 LAMTOR5 LANCL1 LANCL2 LAPTM4A LAPTM4B LARGE2 LARP1 LARP4 LARS1 LAS1L LASP1 LAT2 LATS1 LAX1
LCA5 LCMT2 LDHA LDLR LEKR1 LEMD1 LENG8 LEO1 LETM1 LFNG LGALS8 LGMN LGR5 LHFPL5 LIAS LIG1 LIG4 LIMA1 LIMD1 LIMK1 LIMK2 LIMS1 LIN54 LIN7C LIPT2
LIX1 LMBR1 LMBR1L LMLN LMNB1 LMNTD1 LMO1 LMO3 LMO4 LMO7 LOC100505841 LONP1 LONP2 LONRF3 LPAR6 LPCAT4 LPIN1 LPP LRATD1 LRATD2 LRBA LRCH3 LRIG2 LRIG3 LRMDA
LRP1 LRP10 LRP12 LRP3 LRP5 LRR1 LRRC1 LRRC14 LRRC37A3 LRRC37B LRRC40 LRRC47 LRRC49 LRRC4C LRRC57 LRRC7 LRRC8A LRRC8D LRRD1 LRRFIP2 LRRK1 LRRTM3 LRSAM1 LRTOMT LSG1
LSM11 LSM14B LSM5 LSM6 LSP1 LTA4H LTAP1 LTBP1 LTBP2 LTBP4 LTBR LTO1 LUC7L2 LUC7L3 LXN LY6G5C LY6K LYAR LYNX1 LYPD1 LYPLA2 LYPLAL1 LYRM4 LYRM9 LYSMD1
LYSMD3 LZIC MAB21L3 MACROH2A1 MACROH2A2 MAD1L1 MAF1 MAFK MAGED1 MAGOH MAK16 MAL2 MALSU1 MAML2 MAML3 MAN1A2 MANBAL MANF MANSC1 MAOA MAP1B MAP1LC3B MAP2 MAP2K2 MAP2K3
MAP2K5 MAP2K6 MAP3K11 MAP3K12 MAP3K4 MAP3K7 MAP3K9 MAP4 MAP4K5 MAP7D1 MAP7D3 MAP9 MAPDA MAPK10 MAPK14 MAPK1IP1L MAPK3 MAPK6 MAPK8IP3 MAPKAPK5 MAPKBP1 MAPT MARCHF10 MARCHF4 MARCHF7
MARCKSL1 MARF1 MARK2 MARK3 MARK4 MARS2 MAST1 MAST2 MAST4 MASTL MAT2B MATCAP1 MATCAP2 MAVS MAX MBD1 MBD2 MBD3L1 MBD5 MBD6 MBIP MBLAC2 MBP MBTPS1 MBTPS2
MCAT MCC MCCC2 MCF2L2 MCFD2 MCL1 MCM10 MCM3AP MCM5 MCM6 MCM8 MCMBP MCOLN2 MCPH1 MCRIP1 MCTP1 MCTS1 MDC1 MDH1 MDH2 MDM2 MDP1 MECOM MED13 MED13L
MED15 MED16 MED18 MED20 MED23 MED24 MED25 MED27 MED31 MED4 MED7 MEF2B MEF2C MEF2D MEGF10 MEIS1 MEIS2 MET METAP2 METTL13 METTL15 METTL17 METTL21A METTL25 METTL25B
METTL2B METTL3 METTL9 MFAP1 MFAP2 MFAP3 MFF MFGE8 MFSD1 MFSD11 MFSD12 MFSD6 MGAT4B MGAT5B MGLL MGME1 MGST1 MIA2 MIA3 MIB2 MICAL1 MICAL2 MICALL1 MICU1 MIDN
MIF MIGA1 MIGA2 MINDY1 MIPEP MISFA MISO1 MITD1 MITF MIX23 MKKS MKLN1 MKRN1 MKRN2 MKRN2OS MLEC MLLT1 MLLT3 MMACHC MMADHC MMP1 MMP10 MMP13 MMP14 MMP16
MMRN1 MNAT1 MNT MNX1 MOB1B MOB4 MOCS1 MOCS2 MOK MON2 MORN1 MPDZ MPHOSPH9 MPLKIP MPND MPP3 MPP4 MPZL1 MPZL3 MR1 MRFAP1 MRFAP1L1 MRGBP MRM1 MRM3
MROH2B MROH8 MRPL1 MRPL12 MRPL18 MRPL20 MRPL21 MRPL24 MRPL27 MRPL28 MRPL30 MRPL34 MRPL35 MRPL36 MRPL38 MRPL39 MRPL42 MRPL44 MRPL47 MRPL55 MRPL57 MRPL9 MRPS10 MRPS12 MRPS14
MRPS16 MRPS18A MRPS18B MRPS18C MRPS22 MRPS23 MRPS25 MRPS27 MRPS30 MRPS31 MRPS33 MRPS35 MRS2 MS4A15 MSANTD2 MSANTD3 MSH2 MSH3 MSH5 MSMP MST1 MTA2 MTARC1 MTCL1 MTDH
MTERF2 MTERF4 MTF2 MTHFD1L MTHFD2 MTHFR MTIF2 MTLN MTM1 MTMR11 MTMR4 MTR MTRES1 MTRF1 MTRF1L MTRFR MTSS1 MTX3 MUC13 MUC22 MUCL1 MUL1 MVB12A MVB12B MXD1
MXRA7 MYBL1 MYCBP2 MYDGF MYEOV MYG1 MYH9 MYL12A MYL5 MYL6 MYL6B MYNN MYO10 MYO18A MYO1B MYO1C MYO1D MYO1E MYO5C MYO9A MYO9B MYOF MYOM1 MYOM3 MYOT

Transcription factor: HOXC5 (homeobox C5)
